GO term: negative regulation of cell adhesion mediated by integrin
Species: Rattus norvegicus
Database: Gene Ontology annotations
Description: Any process that stops, prevents, or reduces the frequency, rate, or extent of cell adhesion mediated by integrin.
Identifier: GO:0033629
Synonyms: negative regulation of cell adhesion mediated by integrin complex
Parent terms: is a negative regulation of cell adhesion; is a regulation of cell adhesion mediated by integrin
Regulates: negatively regulates cell adhesion mediated by integrin
Child terms with annotated genes: negative regulation of cell-cell adhesion mediated by integrin (2)
Aspect: biological process
Evidence codes: IBA biological aspect of ancestor; IEA electronic annotation; IMP mutant phenotype; ISO sequence orthology; ISS sequence or structural similarity

Genes annotated directly (4):
- Epha2 (Eph receptor A2): involved in, IEA; ISO
- Nexmif (neurite extension and migration factor): involved in, IMP PMID:24071057; IBA
- Ptpn11 (protein tyrosine phosphatase, non-receptor type 11): acts upstream of or within, ISO | involved in, ISS; ISO
- Snai2 (snail family transcriptional repressor 2): acts upstream of, ISO

Genes annotated directly: involved in, ISO (5):
Efna1, Jam3, Serpine1, Acer2, Muc1

Genes annotated directly: involved in, ISS; ISO (4):
Cyp1b1 Hrg Hrgl1 Ptk2

Further genes annotated to more specific terms (2):
Wnk1, Swap70
